spermatid development (GO:0007286)
Caenorhabditis elegans, WormEnrichr library Coexpression Predicted GO Biological Process 2018

Set type: genes predicted for the term from their co-expression with genes already linked to it

Genes (200):
tag-191, uggt-2, C14A4.13, spe-17, T09B4.7, acdh-8, gsp-4, fer-1, F32B4.2, W01B6.5, ZK970.8, cnnm-4, tag-344, R10D12.10, anp-1, kmo-2, wht-6, cpb-1, T05A7.6, T25B9.4, spe-55, T15B12.2, spe-6, C03C10.2, ZK622.1,
ZC581.7, F26A1.4, T19D12.5, C55B7.10, Y106G6D.4, snf-9, catp-4, F17E9.3, C10G11.8, ZK507.1, ZK1251.3, Y39G8C.2, abt-5, ant-1.3, Y116A8C.24, C27D6.11, K09E4.1, dhhc-12, pck-3, T25B9.5, ect-2, cyc-2.2, Y92H12A.2, C49C8.1, gskl-2,
spe-10, plk-2, snf-10, H05L14.1, gsp-3, alg-4, glna-3, C50F4.10, F25F2.1, rnh-1.1, kin-5, ZK354.2, T06C10.3, snf-2, B0524.2, hecw-1, glo-4, K07A3.3, kin-21, wht-8, K09B11.5, gcy-2, clp-6, snf-7, F56F4.3,
C08F8.6, Y47G6A.13, nape-2, R13H9.6, F41G3.5, C14C10.1, C34B2.3, alg-3, C05C12.1, Y52D5A.2, wht-5, Y71F9AL.2, cysl-4, snf-5, C02G6.2, F21F3.2, M05D6.1, acl-13, R05H5.4, Y43C5B.2, C28F5.4, C27A7.5, cdc-25.4, scrm-5, spe-19,
hcp-2, W03A5.1, C56G2.5, twk-37, ZC581.2, ZK945.8, fis-1, marc-1, cnnm-5, msp-77, F37A4.5, ant-1.4, ZK666.8, spe-12, mps-3, kin-26, Y69E1A.3, F59A3.8, ncr-2, C09D4.3, spe-5, K11C4.1, B0218.5, F22B3.8, F59A6.4,
C27D8.1, kin-35, C18H7.4, F35C11.3, B0207.7, abt-1, F57B9.8, tag-329, Y65B4A.9, spe-21, ttbk-8.1, T11F8.4, fog-3, F33D11.7, nkb-2, W03G9.5, immt-2, ttbk-2.2, ZK507.3, ttbk-8.2, R11E3.1, spe-41, T05F1.8, D2024.1, C56A3.8,
scrm-8, ZK596.2, scrm-7, T05C12.1, F23C8.7, marc-2, D2045.5, F23C8.8, frk-1, sulp-6, dot-1.3, rpn-6.2, C33F10.12, F38E1.3, Y69F12A.1, cbs-2, his-70, elo-8, msp-38, spe-8, spe-15, tag-314, C25A8.5, elo-7, T21G5.1,
F26A1.3, ZK354.6, F36H12.9, K06H7.8, Y71G12B.27, C06A8.6, Y38H8A.4, C28A5.6, W06F12.3, clp-3, C35E7.10, C55C3.4, Y106G6E.1, spe-4, cpb-2, ttbk-2.1, F53C3.1, mib-1, kin-24, scrm-6, F26E4.5, M7.7, cyn-2, W02B12.12, wht-4
